habituation
Bos taurus, Gene Ontology annotations

A decrease in a behavioral response to a repeated stimulus. This is exemplified by the failure of a person to show a startle response to a loud noise that has been repeatedly presented.

Identifier: GO:0046959
Parent terms: is a nonassociative learning
Aspect: biological process
Evidence codes: IEA electronic annotation

Genes annotated directly (1):
- SHANK1 (SH3 and multiple ankyrin repeat domains 1): involved in, IEA
